# abolished protein palmitoylation

Organism: Schizosaccharomyces pombe
Source: PomBase single-locus phenotype annotations

A cellular process phenotype in which the palmitoylation of one or more specific proteins, or of specific protein sites, does not occur.

Genes whose perturbation gives this phenotype (1):
- rho3 (Rho family GTPase Rho3): rho3-C4A (amino_acid_mutation, Not assayed or wild type, Western blot assay) PMID:23843742

Further genes annotated to more specific terms (2):
- erf2 (palmitoyltransferase Erf2)
- erf4 (palmitoyltransferase complex subunit Erf4)

Identifier: FYPO:0002504
Synonyms: protein palmitoylation abolished; protein palmitoylation absent
Parent terms: is a abolished protein modification; is a abnormal protein palmitoylation
Child terms with annotated genes: abolished protein palmitoylation during vegetative growth (2); abolished protein palmitoylation during meiosis (2)
